Disease: stage, bladder cancer
Species: Homo sapiens
Database: DisGeNET, all sources
UMLS: C0280218
Class: Neoplastic Process

Score below 0.1, mostly text-mined (17):
CYP19A1, E2F3, EGR1, ERCC1, FGFR1, FGFR3, IDO1, CD82, MYH2, TGFB1, TP53, ROCK2, ZEB2, FOXP3, CIP2A, MIR150, LINC01638
